Organism: Homo sapiens
Source: miEAA, miRWalk GO mature

microRNAs (4):
hsa-let-7b-5p, hsa-miR-145-5p, hsa-miR-26a-5p, hsa-miR-34a-5p

microRNA set: GO0005132 interferon alpha beta receptor binding
